Relations of Homo sapiens JUP in MSigDB transcription factor motif sets, through Pathway Commons

JUP has its expression controlled by AR; CREB1; FOXF2; FOXJ1; FOXN1; FOXO4; GTF2A1; GTF2A2; MAZ; MEIS1; MTF1; MYOG; NF1; OR5I1; PAX4; POU2F1; SP1; SP3; SREBF1; TCF3; TFAP2C; ZBTB14; ZEB1.